Organism: Candida parapsilosis CDC317
Source: Gene Ontology annotations
Aspect: cellular component
Evidence codes: IEA electronic annotation

Genes annotated directly (1):
- CPAR2_803770 (trans-hexaprenyltranstransferase): part of, IEA

GO term: polyprenyl diphosphate synthase complex
A complex that possesses polyprenyl diphosphate synthase activity involved in the synthesis of the isoprenoid chain of ubiquinone whose length varies between organisms.
Identifier: GO:0032476
Parent terms: is a transferase complex
